Organism: Homo sapiens
Source: PTMsigDB
Category: NetPath pathway sites

Proteins with sites that go up (3):
- HSPB1 (heat shock protein family B (small) member 1): S78 up; S82 up
- PPP1R14A (protein phosphatase 1 regulatory inhibitor subunit 14A): T38 up
- AKT1 (AKT serine/threonine kinase 1): T308 up

Proteins with sites that go both ways (1):
- AR (androgen receptor): S16 up; S310 up; S651 down; S83 up; S96 up

Signature: ANDROGEN RECEPTOR PATHWAY
